Organism: Mus musculus
Source: CellMarker 2.0
Tissue: Peripheral blood
Condition: Leukemia

Marker genes (1):
- Cd8a (CD8 subunit alpha): experiment (PMID 35367518)

Cell type: CD8+ T cell, Peripheral blood, Leukemia
Cell Ontology: CL:0000625
Papers: Tumor-derived extracellular vesicles induce invalid cytokine release and exhaustion of CD19 CAR-T Cells. Cancer letters 2022 (PMID 35367518)
